isolated growth hormone deficiency
Rattus norvegicus, Rat Genome Database disease ontology annotations

A hypopituitarism characterized by abnormally low levels, absence or impaired function of growth hormone in the absence of abnormalities in other pituitary hormones.

Identifier: DOID:0060870
Synonyms: congenital IGHD; congenital isolated GH deficiency; congenital isolated growth hormone deficiency; familial isolated growth hormone deficiency; Growth Hormone Deficiency Dwarfism; Hypophysial Dwarf
Parent terms: is a Dwarfism; is a Endocrine Bone Diseases; is a hypopituitarism
Child terms with annotated genes: isolated growth hormone deficiency type II (1); isolated growth hormone deficiency type IA (5); isolated growth hormone deficiency type IB (2); isolated growth hormone deficiency type III (1); combined or isolated pituitary growth hormone deficiency 7 (1); Kowarski Syndrome (1); X-Linked Mental Retardation with Isolated Growth Hormone Deficiency (1); Alazami Syndrome (2); CATARACTS, GROWTH HORMONE DEFICIENCY, SENSORY NEUROPATHY, SENSORINEURAL HEARING LOSS, AND SKELETAL DYSPLASIA (1); Isolated Growth Hormone Deficiency, Partial (2); Idiopathic Short Stature, Autosomal (4)
Evidence codes: IAGP association of genotype and phenotype; IEP expression pattern; ISO sequence orthology

Genes annotated directly (12):
- Ep300 (EP300 lysine acetyltransferase): ISO from ClinVar PMID:25741868
- Gh1 (growth hormone 1): ISO from ClinVar PMID:12655557; ISO PMID:27114065
- Ghr (growth hormone receptor): ISO PMID:2813379
- Ghrhr (growth hormone releasing hormone receptor): IAGP PMID:9845677; ISO PMID:8528260
- Ghsr (growth hormone secretagogue receptor): IEP PMID:9822798
- Hpca (hippocalcin): ISO PMID:7882001
- Igfals (insulin-like growth factor binding protein, acid labile subunit): ISO PMID:11248743
- Pou1f1 (POU class 1 homeobox 1): ISO from CTD PMID:9392392
- Rnpc3 (RNA-binding region (RNP1, RRM) containing 3): ISO from ClinVar
- Tg (thyroglobulin): IAGP PMID:11089535; IAGP PMID:3366187
- Tg<rdw>: IAGP PMID:11089535; IAGP PMID:3366187
- Zfp711 (zinc finger protein 711): ISO from ClinVar PMID:19377476

Further genes annotated to more specific terms (9):
Larp7, Spag17, Ctnnb1, Brca2, Dna2, Ghrh, Btk, Iars2, Sox3
